GO term: interleukin-15 receptor activity
Species: Sus scrofa
Database: Gene Ontology annotations
Description: Combining with interleukin-15 and transmitting the signal from one side of the membrane to the other to initiate a change in cell activity.
Identifier: GO:0042010
Synonyms: IL-15 receptor activity; IL-15R
Parent terms: is a cytokine receptor activity
Aspect: molecular function
Evidence codes: IEA electronic annotation

Genes annotated directly (2):
- IL2RB (interleukin 2 receptor subunit beta): enables, IEA
- IL2RG (interleukin 2 receptor subunit gamma): enables, IEA
